# thyroid gland disease

Organism: Homo sapiens
Source: Alliance of Genome Resources disease annotations
Evidence codes: IAGP association of genotype and phenotype; IDA direct assay; IEA electronic annotation; IEP expression pattern; IMP mutant phenotype

An endocrine system disease that is located in the thyroid.

Associated genes (21):
- BRAF (B-Raf proto-oncogene, serine/threonine kinase): implicated, IMP PMID:21355020
- CDK1 (cyclin dependent kinase 1): marker via orthology, IEA based on Cdk1 (Rno)
- CDKN1A (cyclin dependent kinase inhibitor 1A): marker via orthology, IEA based on Cdkn1a (Rno)
- CHI3L1 (chitinase 3 like 1): marker, IEP PMID:11752453
- CP (ceruloplasmin): marker via orthology, IEA based on Cp (Rno)
- DIO1 (iodothyronine deiodinase 1): implicated, IAGP
- GOLGA5 (golgin A5): implicated, IAGP PMID:9443391
- HABP2 (hyaluronan binding protein 2): implicated via orthology, IEA based on Habp2 (Rno)
- LAMA2 (laminin subunit alpha 2): marker via orthology, IEA based on Lama2 (Rno)
- MAP2K3 (mitogen-activated protein kinase kinase 3): marker, IEP PMID:24233520
- MINPP1 (multiple inositol-polyphosphate phosphatase 1): implicated, IAGP PMID:11297621
- PTEN (phosphatase and tensin homolog): marker, IEP PMID:12203792 | implicated, IAGP PMID:10793080
- RAP1GAP (RAP1 GTPase activating protein): marker, IEP PMID:17646383
- RAPGEF3 (Rap guanine nucleotide exchange factor 3): marker, IEP PMID:25372777
- SECISBP2 (SECIS binding protein 2): implicated, IAGP
- SOD2 (superoxide dismutase 2): implicated, IDA PMID:15887859
- SPP1 (secreted phosphoprotein 1): implicated, IDA PMID:15998773
- TERC (telomerase RNA component): marker, IEP PMID:14654933
- TERT (telomerase reverse transcriptase): marker, IEP PMID:14654933 | implicated, IDA PMID:12915632
- TG (thyroglobulin): implicated, IDA PMID:15704609
- TRU-TCA1-1 (tRNA-SeC (anticodon TCA) 1-1): implicated, IAGP

Further genes annotated to more specific terms (256):
WNT3A, NEFH, RET, NOS2, TNF, RUNX3, ICAM1, MAPK1, CD40, KDR, CCL2, PAM, VIM, GSTP1, GSR, MBL2, MT-ND3, TSHR, CTLA4, CYP1A1, HLA-DQB1, PCNA, HLA-B, NGF, BDNF,
LIPC, PLAU, HSPD1, CSH1, PLOD1, BAD, FOXP3, IL17A, IRS4, NEFL, MOBP, PRLR, CYP19A1, NRGN, MAP1B, SHH, IL3, SLC9A1, MIR222, AQP3, BTNL2, APOC3, IGF1, APOE, MB,
PCSK1, TIMM44, IL1A, NKX2-1, MAPT, NOS3, HLA-DQA1, ANXA2P2, CA1, FLT1, STAR, NCAM1, ANXA2, SRD5A1, SLC26A7, SERPINA7, PRKAR1A, UCP2, MCM7, MBP, LEF1, DUOX1, FOXI1, ANXA1, ENTPD1,
L1CAM, CTNNB1, NEFM, CDK5R1, C4B, HRAS, MT3, PTPRB, CASP3, GIP, TSHB, ARSA, IFNG, NRAS, IGSF1, BDH1, THRA, PTPN22, IGF1R, CCND1, SLC25A16, SLC26A4, HMOX1, HLA-DRA, BAX,
LTA, EMCN, DUOXA2, UCP3, TTR, ATP6V0C, CSHL1, ALB, FAS, TPM3, ALAD, PITX2, HLA-DRB1, ATP2A2, GPX1, CD40LG, THRB, DNMT1, IL10, BRD4, GHR, NGFR, PHKA1, CSH2, CD34,
ELAVL4, MYC, APOA5, NR1D1, RXRG, SLC5A5, IL2, GLIS3, COL1A2, ZFAT, TLR3, THBD, APOA2, VDR, UBR1, MTHFR, CAV1, NCOA1, SRGAP1, DUOX2, INHBB, DICER1, DIO2, RUNX2, CDH5,
ROBO4, FKBP1B, MYH7, ATP5PD, CDH1, SLC2A1, PLOD2, CBX7, GSN, TPO, MSTN, PAX8, TRHR, MIR422A, ADRB2, C4A, LRP2, DCX, CAMK2N1, OGG1, SOD1, POMC, NDUFA13, COL2A1, RELN,
PNPLA3, G6PD, IL6R, WDR3, FOS, KIF1A, EGR1, MYH6, PPARGC1A, NCOR1, ARPC5, CDH16, GJB2, IL1RN, BGLAP, ANXA5, GH1, APP, IGFBP2, ADIPOQ, IL1B, VEGFA, GH2, PSMB9, GC,
HSD3B1, IL4, PPARG, HLA-DRB3, TP53, PLOD3, SLC26A5, CTSV, GJA1, GRK3, MIR181B1, IYD, EZH2, APOA1, IL18, MT-ATP6, KMT2D, TRH, IL6, TEK, OTOF, TOMM70, RRS1, FOXE1, SLC34A1,
ATP5PO, MYCBP2, SERPINE1, MT-CYB, F7, IL23R, MIR221, UGT1A1, MAP1A, CTSL, DPYSL2, BANK1, STK11, ESR2, NKX2-5, XRCC1, KAT6B, MIR21, TBX21, ATM, CAT, GATA3, TBL1X, FLT4, CD93,
NPY, ITGB3, CAB39, GJB1, IL13, CS

Identifier: DOID:50
Synonyms: Thyroid Disease; Thyroid Diseases
Parent terms: is a endocrine system disease
Child terms with annotated genes: goiter (58); hypothyroidism (139); hyperthyroxinemia (5); euthyroid sick syndrome (1); thyroiditis (29); hyperthyroidism (86); thyroid malformation (1); Thyroid Neoplasms (55)
